Organism: Homo sapiens
Source: Harmonizome

APOB, FAS, PPARA, SCD (PMC3185489__F4; The effects of HCV on steatosis development (Pathway Figure Optical Character Recognition, ))
HDAC2, POLI, PRC1, SOX2 (PMC3005418__F8; Rapid activation of the bivalent gene Sox21 requires displacement of multiple layers of gene-silencing machinery (Pathway Figure Optical Character Recognition, ))
BOK, CP, ID3, MAF, NLN, RELN (PMC2238789__F2; a Cell processes predicted to be influenced by the top up-regulated priority genes (164 genes showing a differential expression >1 log2) based on in silico analysis employing the ResNet database (PathwayStudio 5.0, Ariadne) (Pathway Figure Optical Character Recognition, ))
EIF4E, MTOR, RHEB, TSC1, TSC2 (PMC3013016__F8; The molecular mechanisms employed by the Ras/MAPK pathway to regulate mTORC1 signaling (Pathway Figure Optical Character Recognition, ))
FADD, TNF, XIAP (PMC2605643__F6; Working model of the Smac-mimetic IAP-inhibitors in radiosensitization (Pathway Figure Optical Character Recognition, ))
CD44, CDH1, GSK3B, LEF1, TWIST1 (PMC2829367__F1; Selective matrix metalloproteinase (MMP) inhibitors in cancer therapy. (Pathway Figure Optical Character Recognition, ))
E2F1, E2F4, HDAC1, NOTCH1, SUV39H1 (PMC2882865__F2; Transcriptional regulation by E2F complexes modulates cell-cycle control, cell fate, and survival (Pathway Figure Optical Character Recognition, ))
MTOR, PDK1, RICTOR (PMC2807318__F8; Summary of the AMPK and mTOR signaling pathways (Pathway Figure Optical Character Recognition, ))
CCR2, MMP2, TGFB1 (PMC3035650__F7; Local Proinflammatory Signalling Loop Facilitates Adverse Age-Associated Arterial Remodeling (Pathway Figure Optical Character Recognition, ))
SMAD3, SMAD4, SMAD7 (PMC2613883__F1; Simplified schematic drawing of the TGF-Beta-Smad pathway (Pathway Figure Optical Character Recognition, ))
HK1, HK2, IGF1R, MTOR, PC, PDK1 (PMC2756767__F3; Use of nuclear magnetic resonance-based metabolomics in detecting drug resistance in cancer (Pathway Figure Optical Character Recognition, ))
AGO1, AGO2, AGO4 (PMC3091055__F4; PepMV infection of tomato affects the citrate cycle and PTGS (Pathway Figure Optical Character Recognition, ))
CYLD, FADD, MYD88, TNF (PMC3193452__F1; Regulated necrosis in the intestine of FADDIEC-KO mice (Pathway Figure Optical Character Recognition, ))
ARHGAP6, MAGI1, NET1 (PMC3206016__F9; Putting into Practice Domain-Linear Motif Interaction Predictions for Exploration of Protein Networks (Pathway Figure Optical Character Recognition, ))
AGO1, AGO2, AGO3, DROSHA, MAEL (PMC2592633__F1; RNAi pathways in Drosophila (Pathway Figure Optical Character Recognition, ))
BRCA1, BRCA2, MRE11, PALB2, RAD50, RAD51 (PMC3116400__F1; DSBs in S and G2 phases of the cell cycle, collapsed replication forks, and daughter-strand gaps all require HR for their repair (Pathway Figure Optical Character Recognition, ))
FGF9, NANOS2, RSPO1 (PMC3185015__F9; RSPO1/Beta-Catenin Signaling Pathway Regulates Oogonia Differentiation and Entry into Meiosis in the Mouse Fetal Ovary (Pathway Figure Optical Character Recognition, ))
MYD88, PDC, TLR7, TLR9 (PMC2224366__F9; Innate immune modulation of CTL response to LCMV through MyD88 signaling (Pathway Figure Optical Character Recognition, ))
ATG7, MTOR, PMP22 (PMC1857308__F9; The formation of peripheral myelin protein 22 aggregates is hindered by the enhancement of autophagy and expression of cytoplasmic chaperones (Pathway Figure Optical Character Recognition, ))
CIC, CS, MAL, PC, PDC, PGP (PMC1998884__F1; Pathways involved in GSIS (Pathway Figure Optical Character Recognition, ))
ATM, ATR, GIP (PMC3057180__F2; Exploiting synthetic lethal interactions for the treatment of human cancer (Pathway Figure Optical Character Recognition, ))
KLF14, SIN3A, SP1 (PMC2649086__F7; KLF14-mediated TGFBRII silencing (Pathway Figure Optical Character Recognition, ))
ARF6, CDC42, EGFR, SRC, TIAM1 (PMC3188704__F1; Regulation of cell migration by signaling endosomes (Pathway Figure Optical Character Recognition, ))
NEDD8, TAB1, TAB2, TAB3, TRAF6 (PMC1781473__F3; Exploitation of Eukaryotic Ubiquitin Signaling Pathways by Effectors Translocated by Bacterial Type III and Type IV Secretion Systems (Pathway Figure Optical Character Recognition, ))
CER1, CHRD, FOXA2, HOXB1, MESP1 (PMC2533280__F1; Wnt, Activin, and BMP Signaling Regulate Distinct Stages in the Developmental Pathway from Embryonic Stem Cells to Blood (Pathway Figure Optical Character Recognition, ))
BMP2, BMP4, BMPR1A, HAS2, TBX2, TGFB2 (PMC2773962__F6; Model of Tbx2 function for the EC formation in the AVC (Pathway Figure Optical Character Recognition, ))
ARAF, NRAS, PDGFRB (PMC3075071__F1; Parsing out the complexity of RAF inhibitor resistance (Pathway Figure Optical Character Recognition, ))
HK2, IDH1, LDHA, MYC (PMC3035636__F1; Targeting Metabolic Remodeling in Glioblastoma Multiforme (Pathway Figure Optical Character Recognition, ))
EGF, EGFR, HBEGF, TGFA (PMC2637898__F3; EGFR signal transduction pathways (Pathway Figure Optical Character Recognition, ))
BID, BMF, FAS (PMC3084393__F10; Proposed diagram for Alpha-mangostin-induced apoptosis in COLO 205 cells (Pathway Figure Optical Character Recognition, ))

Collection: PFOCR Pathway Figure Associations 2023
